MSapappp
Caenorhabditis elegans, Alliance of Genome Resources curated wild-type expression

Embryonic cell of pedigree MSapappp.

Identifier: WBbt:0006235
Parent terms: is a body wall muscle cell from MS lineage; is a embryonic cell

Genes expressed here (3):
- egl-18 (Putative transcription factor egl-18): (Nematoda Life Stage, in situ reporter) PMID:11532911
- elt-6 (Transcription factor elt-6): (Nematoda Life Stage, in situ reporter) PMID:11532911
- hlh-1 (Myoblast determination protein 1 homolog): (Nematoda Life Stage, immunohistochemistry) PMID:2175254
